Organism: Schizosaccharomyces pombe
Source: PomBase single-locus phenotype annotations

Genes whose perturbation gives this phenotype (3):
- klp6 (kinesin-8 family plus-end directed microtubule motor Klp6): klp6delta (deletion, cell growth assay) PMID:27146110
- nda3 (beta-1 tubulin): nda3-KM311 (amino_acid_mutation, Not assayed or wild type, cell growth assay) PMID:27146110
- klp5 (kinesin-8 family plus-end directed microtubule motor Klp5): klp5delta (deletion, cell growth assay) PMID:27146110

Phenotype: sensitive to cold shock
A cell phenotype in which cells show increased sensitivity to cold shock. Cold shock is a form of temperature stress in which cells are briefly exposed to a very low temperature.
Identifier: FYPO:0006084
Synonyms: decreased growth during cellular response to cold shock; decreased vegetative cell population growth during cellular response to cold shock; hypersensitive to cold shock
Parent terms: is a decreased cell population growth at low temperature
